# positive regulation of podocyte apoptotic process

Organism: Canis lupus familiaris
Source: Gene Ontology annotations
Aspect: biological process
Evidence codes: IEA electronic annotation; ISS sequence or structural similarity

Any process that activates or increases the frequency, rate or extent of glomerular visceral epithelial cell apoptotic process.

Genes annotated directly (2):
- PLA2G1B (phospholipase A2 group IB): involved in, ISS; IEA
- PLA2R1 (phospholipase A2 receptor 1): involved in, IEA

Identifier: GO:1904635
Synonyms: positive regulation of glomerular podocyte apoptotic process; positive regulation of glomerular visceral epithelial cell apoptotic process; up regulation of glomerular podocyte apoptotic process; up regulation of glomerular visceral epithelial cell apoptotic process; up regulation of podocyte apoptotic process; up-regulation of glomerular podocyte apoptotic process
Parent terms: is a positive regulation of epithelial cell apoptotic process; is a regulation of podocyte apoptotic process
Regulates: positively regulates podocyte apoptotic process
